microRNA set: CUGGUCC
Species: Mus musculus
Database: miEAA, miRBase Seed family mature

microRNAs (1):
mmu-miR-1934-5p
